Organism: Homo sapiens
Source: HGNC gene groups

Members (6):
GK4P, GK3, GK6P, GK2, GK5, GK

Gene group: Glycerol kinase family (GK)
Glycerol kinase is a phosphotransferase enzyme involved in triglycerides and glycerophospholipids synthesis.  Glycerol kinase catalyzes the transfer of a phosphate from ATP to glycerol thus forming glycerol phosphate (ATP + glycerol  ADP + sn-glycerol 3-phosphate ). Adipocytes lack glycerol kinase so they cannot metabolize the glycerol produced during triacyl glycerol degradation. This glycerol is instead shuttled to the liver via the blood where it is:
Identifier: HGNC group 568
